Organism: Escherichia coli K-12
Source: Gene Ontology annotations
Aspect: biological process
Evidence codes: IBA biological aspect of ancestor; IDA direct assay; IEA electronic annotation; IMP mutant phenotype; NAS non-traceable author statement

Genes annotated directly (15):
- fadA (3-ketoacyl-CoA thiolase): involved in, IBA
- paaA (phenylacetyl-CoA 1,2-epoxidase, monooxygenase subunit): involved in, IDA PMID:21247899; IMP PMID:9748275; IEA; IBA
- paaB (phenylacetyl-CoA 1,2-epoxidase subunit B): involved in, IDA PMID:21247899; IMP PMID:9748275; IEA
- paaC (phenylacetyl-CoA 1,2-epoxidase, structural subunit): involved in, IDA PMID:21247899; IMP PMID:9748275; IEA; IBA
- paaD: involved in, IMP PMID:9748275; IEA
- paaE (phenylacetyl-CoA 1,2-epoxidase, reductase subunit): involved in, IDA PMID:21247899; IMP PMID:9748275; IEA
- paaF (putative 2,3-dehydroadipyl-CoA hydratase): acts upstream of or within, IMP PMID:12846838 | involved in, NAS PMID:22961985; IEA
- paaG (putative ring 1,2-epoxyphenylacetyl-CoA isomerase (oxepin-CoA forming)): acts upstream of or within, IMP PMID:12846838 | involved in, NAS PMID:22961985; IEA
- paaH (3-hydroxyadipyl-CoA dehydrogenase): acts upstream of or within, IMP PMID:12846838 | involved in, IMP PMID:9748275; IEA
- paaI (phenylacetyl-CoA thioesterase): involved in, IEA
- paaJ (beta-ketoadipyl-CoA thiolase): acts upstream of or within, IMP PMID:12846838 | involved in, IMP PMID:9748275; IBA; IEA
- paaK (phenylacetate-CoA ligase): involved in, IMP PMID:9748275; IEA; IBA
- paaX (DNA-binding transcriptional repressor PaaX): involved in, IMP PMID:9748275; IEA
- paaY (2-hydroxycyclohepta-1,4,6-triene-1-carboxyl-CoA thioesterase): involved in, IEA
- paaZ (fused 3-oxo-5,6-dehydrosuberyl-CoA semialdehyde dehydrogenase and oxepin-CoA hydrolase): acts upstream of or within, IMP PMID:12846838 | involved in, IMP PMID:9748275; IEA

Complexes and other annotated entities (2):
- Enoyl CoA hydratase/isomerase complex: involved in, NAS PMID:22961985
- paaABCE phenylacetyl-CoA monooxygenase complex: involved in, IDA PMID:21247899

GO term: phenylacetate catabolic process
The chemical reactions and pathways resulting in the breakdown of phenylacetate.
Identifier: GO:0010124
Synonyms: phenylacetate breakdown; phenylacetate catabolism; phenylacetate degradation
Parent terms: is a xenobiotic catabolic process; is a benzene-containing compound metabolic process; is a monocarboxylic acid catabolic process
